Set: abnormal optic chiasm morphology
Species: Mus musculus (genes given as human orthologs)
Database: Harmonizome dataset MPO Gene-Phenotype Associations
Description: any structural anomaly in the flattened quadrangular body that is the point of crossing of the fibers of the optic nerves (Mammalian Phenotype Ontology, MP_0009770)
Link: http://www.informatics.jax.org/searches/Phat.cgi?id=MP:0009770
Set type: phenotype
Association: gene-phenotype associations from phenotyping studies of knockout mice
Measurement: association by various assays depending on phenotype

Genes (7):
SCRIB, VAX1, GLI3, GAP43, ATOH7, PAX2, MAPK8IP3
